Organism: Drosophila melanogaster
Source: FlyEnrichr library GO Biological Process 2018
Set type: genes annotated to a Gene Ontology biological process

Genes (28):
- spz5 (spatzle 5)
- PGRP-SA (Peptidoglycan recognition protein SA)
- heix (heixuedian)
- modSP (modular serine protease)
- sphe (spheroide)
- GNBP1 (Gram-negative bacteria binding protein 1)
- Spn88Ea (Serpin 88Ea)
- psh (persephone)
- SPE (Spatzle-Processing Enzyme)
- grass (Gram-positive Specific Serine protease)
- krz (kurtz)
- Hrs (Hepatocyte growth factor regulated tyrosine kinase substrate)
- senju (senju)
- lwr (lesswright)
- Ulp1 (Ulp1)
- puf (puffyeye)
- nec (necrotic)
- spz4 (spatzle 4)
- Pli (Pellino)
- spz (spatzle)
- spz6 (spatzle 6)
- spirit (Serine Protease Immune Response Integrator)
- Gprk2 (G protein-coupled receptor kinase 2)
- mop (myopic)
- NT1 (Neurotrophin 1)
- sphinx2 (sphinx2)
- spz3 (spatzle 3)
- sphinx1 (sphinx1)

Gene list: regulation of Toll signaling pathway (GO:0008592)
